# Malaria

Organism: Homo sapiens
Source: Enrichr library DisGeNET
Set type: genes associated with a disease
Resource: https://www.disgenet.org

Genes (467):
ENPP1, TIRAP, NHS, IL1B, GCHFR, ADI1, CXCL9, CRK, SGCG, AHR, NEK2, HLA-G, FCGR3A, CARTPT, EDN1, AQP3, HAMP, TNFRSF11A, ADRB2, CD1C, RABGEF1, CD55, PNP, FLNA, GTF2H4,
CCL4, ATP2B4, PCAT1, IGFBP1, CYP3A4, HMOX1, ROPN1L, RNA18SN5, TM7SF2, ANXA1, CXCL11, IL4R, CCL5, IL3, SLC67A1, CSH1, GEM, APOBEC3B, VNN1, POLDIP2, STAT6, TP63, CA11, POLA1, TXNRD1,
AGRP, ANXA13, TP53, MTHFR, CDH13, DNAH8, BW53, PFBI, EIF5A, SELE, CAT, SPAG6, TNF, KNG1, ANXA7, CLU, ISYNA1, CDCA5, IL2, CHIT1, ANXA2, POMGNT2, LBR, POMC, MBL3P,
F10, PSAP, IDO1, MIP, DHODH, SPATA3, TLR2, ELANE, P4HB, PKLR, HLA-DRB1, IL1RN, IL1R1, BCL2, DSTN, PECAM1, CXCL8, RNPS1, NFE2L2, MBL2, HPRT1, MCF2, ARTN, ABCA4, ABO,
ELK4, IFNAR1, IL7R, PGLS, ERG, IL12B, TIMELESS, MMP9, DHPS, DDT, TICAM2, PPIG, CLIP2, LTBR, GLYAT, MSMB, VCAM1, TRIM5, FLVCR2, TRBV20OR9-2, PROCR, MIR451A, BRCA2, TMPRSS13, IL18,
FBXW7, ACHE, SPTA1, RBP2, POLG2, MIF, DHX16, MT-CYB, TNFRSF13C, TNFSF13B, KRT88P, HP, RTN3, HSPA9, SLC22A1, NOS2, TERF2IP, PTGS2, PSIP1, IL17A, MSN, RPS19, PRH2, RNF34, CYBB,
ACKR1, ADAMTS13, CXCL10, TGFB1, LMAN1, CCR5, PNO1, AIM2, ERCC8, NT5C2, CD14, MASP2, ANGPT2, GABPA, MYMX, POU2F1, CCR1, CRP, VDR, TLR6, DNAJB1P1, BTNL2, ABCB1, TBC1D9, GSTM1,
CCL18, ARMC9, IRF1, FMN1, TYMS, CSH2, CD2, IL15, IL4, SOSTDC1, ENOSF1, ANGPT1, IL6, EARS2, HSP90AA1, GYPB, CTLA4, FECH, LTB, NOS3, CCR7, RBMS3, TMPRSS6, NANP, ERVW-1,
ARL6IP5, VPS51, ACE2, ABCA1, IL10RA, ICOS, FCGR2B, CCDC6, TRAF3, SPPL3, AICDA, IGF1, ASPA, AKR1A1, SERPINA3, CCL4L1, DEFB4B, IL18R1, RABEPK, TMPRSS11D, CASP1, MNAT1, IL10, IGF2, TPT1,
CD81, ZNF536, NALF1, MOGS, ADH1B, DNAJC5, DHFR, H6PD, OR10A4, KIR3DL1, CASP12, HYLS1, MAPK1, PTPRH, EPHA2, CLOCK, HLA-B, IFNB1, MARCKSL1, UBL4A, LGALS2, IFNA13, WLS, KLHL3, AHSA1,
GSTK1, GNAS, CD36, IGHG3, PGRMC1, ICAM1, TPO, ENTPD1, POLD4, CDK5R1, CCL3, ORC1, CBX5, FCGR2A, IL12RB1, IL13, IL1A, SCLT1, SLC11A1, TLR1, SEPTIN9, BLNK, HBA1, NT5C3A, NFKB2,
IFNA1, MYD88, AIMP2, FLT1, PIK3R3, CFH, MBP, CYP3A5, F3, CHI3L1, PSEN1, SDC1, FCGR2C, IL2RA, CREBBP, ATG5, IL9, KIR2DL3, COQ2, NCR3, KIR3DS1, PSMD7, PRRC2A, HK1, RECQL4,
IGFBP3, ANXA4, DECR1, FSCN1, HDGFL2, AQP4, SLC25A19, CD40LG, TPPP, NQO2, CNOT7, TPI1, ADCY9, XPO1, MECP2, SMARCB1, GSN, MAP2, DDX39B, CCL3L1, MPP1, TGFB2, RAP2A, ITGB2, HPR,
CD163, ARMH1, TNFRSF1A, SOD1, FOXP3, SRRM2, CR1, CXCR3, NLRP3, SMN1, CSMD1, HTN3, CCL4L2, TLR9, RBM45, IFNGR1, TEP1, GYPA, APOE, PCAT2, NLRP12, IL23A, IL17RE, LMLN, FYB1,
EIF5, IRAK4, GAPDH, HSPA4, TMED2, TLR4, FCGR3B, DDC, CCL2, ANK1, GYPE, ALKBH3, CYP2B6, GSR, ASPM, ASIP, NCF1, PCSK9, LAMP3, EBNA1BP2, FUT9, DNAJB1, PPARG, H3P44, IL12RB2,
FKBP4, ISG20, LOC105369230, CYP2C8, POLE4, THBD, NRSN1, EBP, PTBP1, CD40, A1CF, LTA, MAPK14, CISH, RPSA, TAC1, CCL22, LANCL1, HBB, SLC4A1, GYPC, IFNG, DOHH, HBA2, METAP2,
ABCC1, ADORA2A, MST1, OR51B5, G6PD, ARHGEF2, GSTP1, CD9, CMC2, LAIR1, RAP1A, ATN1, IL12A, MIF-AS1, EBI3, MYC, INSRR, FCN2, EGF, ITGAL, FANCD2, NFKB1, DEFB4A, SLCO6A1, MT-CO2,
TAM, CLIP1, PGD, RNASE3, FOS, GLO1, TFRC, FAS, TAP1, CCL1, ABCB6, SGSM3, TCN2, CEL, TNFRSF1B, AHSG, CYP1A2, MAL, AGT, ERVK-20, PSMD12, LDLR, FBN2, C3, RNF19A,
ACE, OR51F1, UPK3B, LSAMP, GRAP2, CHP1, CCR3, TRAP, SOD3, RN7SL263P, PRKG1, ABCG2, HSD17B6, PRSS21, LINC00944, FOXO3, RHOF
